# NONMMUG041442

Organism: Mus musculus
Source: miEAA, NPInter mature

microRNAs (16):
mmu-miR-134-5p mmu-miR-193a-3p mmu-miR-199a-5p mmu-miR-199b-5p mmu-miR-202-5p mmu-miR-342-3p mmu-miR-34b-5p mmu-miR-34c-5p mmu-miR-377-3p mmu-miR-411-3p mmu-miR-449a-5p mmu-miR-449b mmu-miR-449c-5p mmu-miR-6240 mmu-miR-6539 mmu-miR-7229-5p
